Organism: Xenopus laevis
Source: Gene Ontology annotations
Aspect: biological process
Evidence codes: ISS sequence or structural similarity

Genes annotated directly (2):
- uba5.S (ubiquitin like modifier activating enzyme 5 S homeolog): acts upstream of or within, ISS
- ufm1.L (ubiquitin-fold modifier 1 L homeolog): acts upstream of or within, ISS

GO term: protein K69-linked ufmylation
A protein ufmylation process in which a polymer of the ubiquitin-like protein UFM1 is formed by linkages between lysine residues at position 69 of the UFM1 monomers, is added to a protein.
Identifier: GO:1990592
Parent terms: is a protein polyufmylation
